# Human herpesvirus 4 type 2 BZLF2

Organism: Homo sapiens
Source: Enrichr library Virus-Host PPI P-HIPSTer 2020
Set type: human proteins that interact, or are predicted to interact, with a virus or viral protein
Resource: http://phipster.org/

Genes (71):
- HLA-DQA1 (major histocompatibility complex, class II, DQ alpha 1)
- PLA2R1 (phospholipase A2 receptor 1)
- COLEC11 (collectin subfamily member 11)
- CD302 (CD302 molecule)
- PKD1L2 (polycystin 1 like 2 (gene/pseudogene))
- PSMD4 (proteasome 26S subunit ubiquitin receptor, non-ATPase 4)
- HLA-DOA (major histocompatibility complex, class II, DO alpha)
- EGFR (epidermal growth factor receptor)
- CLEC10A (C-type lectin domain containing 10A)
- HLA-C (major histocompatibility complex, class I, C)
- TERF2 (telomeric repeat binding factor 2)
- CLEC1B (C-type lectin domain family 1 member B)
- CLEC5A (C-type lectin domain containing 5A)
- KLRF2 (killer cell lectin like receptor F2)
- PRKAA1 (protein kinase AMP-activated catalytic subunit alpha 1)
- CLEC4E (C-type lectin domain family 4 member E)
- CLEC17A (C-type lectin domain containing 17A)
- PRG2 (proteoglycan 2, pro eosinophil major basic protein)
- CD248 (CD248 molecule)
- LY75 (lymphocyte antigen 75)
- GRB2 (growth factor receptor bound protein 2)
- BCAN (brevican)
- B2M (beta-2-microglobulin)
- HLA-DRB5 (major histocompatibility complex, class II, DR beta 5)
- NCR3LG1 (natural killer cell cytotoxicity receptor 3 ligand 1)
- REG4 (regenerating family member 4)
- MRC1 (mannose receptor C-type 1)
- HLA-DPB1 (major histocompatibility complex, class II, DP beta 1)
- HLA-DMB (major histocompatibility complex, class II, DM beta)
- HLA-A (major histocompatibility complex, class I, A)
- CLEC4C (C-type lectin domain family 4 member C)
- STAT3 (signal transducer and activator of transcription 3)
- HLA-DQA2 (major histocompatibility complex, class II, DQ alpha 2)
- HLA-DMA (major histocompatibility complex, class II, DM alpha)
- CLEC4A (C-type lectin domain family 4 member A)
- CLEC4F (C-type lectin domain family 4 member F)
- CD8A (CD8 subunit alpha)
- ATM (ATM serine/threonine kinase)
- HLA-DPA1 (major histocompatibility complex, class II, DP alpha 1)
- BAG3 (BAG cochaperone 3)
- CLEC9A (C-type lectin domain containing 9A)
- HLA-DRB4 (major histocompatibility complex, class II, DR beta 4)
- CLEC4D (C-type lectin domain family 4 member D)
- SIRPA (signal regulatory protein alpha)
- HLA-DRA (major histocompatibility complex, class II, DR alpha)
- CLEC12A (C-type lectin domain family 12 member A)
- CLEC7A (C-type lectin domain containing 7A)
- HSPA5 (heat shock protein family A (Hsp70) member 5)
- LILRB2 (leukocyte immunoglobulin like receptor B2)
- VCAM1 (vascular cell adhesion molecule 1)
- CLEC2A (C-type lectin domain family 2 member A)
- CD72 (CD72 molecule)
- HLA-DQB1 (major histocompatibility complex, class II, DQ beta 1)
- HLA-DRB1 (major histocompatibility complex, class II, DR beta 1)
- VCAN (versican)
- CD207 (CD207 molecule)
- TRDC (T cell receptor delta constant)
- MRC2 (mannose receptor C-type 2)
- APP (amyloid beta precursor protein)
- CD1C (CD1c molecule)
- TERF1 (telomeric repeat binding factor 1)
- HLA-DRB3 (major histocompatibility complex, class II, DR beta 3)
- KLRF1 (killer cell lectin like receptor F1)
- CLEC1A (C-type lectin domain family 1 member A)
- STAT1 (signal transducer and activator of transcription 1)
- HLA-DQB2 (major histocompatibility complex, class II, DQ beta 2)
- CLEC2D (C-type lectin domain family 2 member D)
- FN1 (fibronectin 1)
- HLA-DOB (major histocompatibility complex, class II, DO beta)
- CD69 (CD69 molecule)
- SRC (SRC proto-oncogene, non-receptor tyrosine kinase)
